Organism: Canis lupus familiaris
Source: Gene Ontology annotations
Aspect: molecular function
Evidence codes: IBA biological aspect of ancestor; IEA electronic annotation; ISS sequence or structural similarity

Genes annotated directly (4):
- DNAJC2 (DnaJ heat shock protein family (Hsp40) member C2): enables, IEA; IBA
- RNF207 (ring finger protein 207): enables, IEA; IBA
- CYP2E1 (cytochrome P450 family 2 subfamily E member 1): enables, ISS
- CYP1A1 (cytochrome P450 family 1 subfamily A member 1): enables, ISS

Genes annotated directly: enables, IEA (35):
- DNAJA4 (DnaJ heat shock protein family (Hsp40) member A4)
- ERN1 (endoplasmic reticulum to nucleus signaling 1)
- PRKN (parkin RBR E3 ubiquitin protein ligase)
- A0A8I3RTH7
- DNAJA1 (DnaJ heat shock protein family (Hsp40) member A1)
- SNCA (synuclein alpha)
- HDAC8 (histone deacetylase 8)
- A0A8I3PA26
- DNAJB6 (DnaJ heat shock protein family (Hsp40) member B6)
- STUB1 (STIP1 homology and U-box containing protein 1)
- RPS3 (ribosomal protein S3)
- CDK1 (cyclin dependent kinase 1)
- PPEF2 (protein phosphatase with EF-hand domain 2)
- SACS (sacsin molecular chaperone)
- BAG6 (BAG cochaperone 6)
- DRC9 (dynein regulatory complex subunit 9)
- PGLYRP1 (peptidoglycan recognition protein 1)
- MVD (mevalonate diphosphate decarboxylase)
- DNAJC10 (DnaJ heat shock protein family (Hsp40) member C10)
- A0A8I3NN88
- A0A8I3P5N9
- DNAJA2 (DnaJ heat shock protein family (Hsp40) member A2)
- A0A8I3RW36
- TTC4 (tetratricopeptide repeat domain 4)
- DNAJB2 (DnaJ heat shock protein family (Hsp40) member B2)
- DNAJB3 (DnaJ heat shock protein family (Hsp40) member B3)
- A0A8I3NT95
- A0A8I3MAK4
- NUP62 (nucleoporin 62)
- NOD2 (nucleotide binding oligomerization domain containing 2)
- TSC1 (TSC complex subunit 1)
- FICD (FIC domain protein adenylyltransferase)
- LOC100683883 (dnaJ homolog subfamily B member 6-like)
- DNAJC8 (DnaJ heat shock protein family (Hsp40) member C8)
- DNAJB8 (DnaJ heat shock protein family (Hsp40) member B8)

Genes annotated directly: enables, IBA; IEA (12):
A0A8I3Q158, LOC119866380, DNAJB12, DNAJB1, A0A8I3P514, LOC119881714, A0A8I3MV25, PACRG, DNAJB14, DNAJC18, ST13, HIKESHI

GO term: Hsp70 protein binding
Binding to a Hsp70 protein, heat shock proteins around 70kDa in size.
Identifier: GO:0030544
Parent terms: is a heat shock protein binding; is a protein-folding chaperone binding
